Organism: Caenorhabditis elegans
Source: WormEnrichr library GO Molecular Function AutoRIF Predicted zscore
Set type: genes predicted for the term from their co-expression with genes already linked to it

Genes (200):
daf-1, npp-14, cls-3, F56C9.10, nhr-20, zer-1, kin-4, Y92H12BR.7, top-2, Y50D7A.8, F54B3.1, ten-1, smc-4, npp-3, ceh-44, baz-2, grk-1, F23D12.2, B0511.12, sam-10, T10D4.6, W09G3.6, daf-18, pig-1, mel-28,
npp-7, cdh-4, tol-1, snx-27, M01E5.3, prp-8, lin-13, ssl-1, M02E1.1, mbk-2, rict-1, hecd-1, hsf-1, eel-1, rbr-2, phac-1, pqn-87, C32D5.10, cam-1, kin-18, ptc-1, plx-1, picc-1, aka-1, ZK688.5,
cfp-1, vps-50, ccr-4, athp-2, ptp-3, snrp-200, wdr-20, lst-6, dpy-21, sinh-1, mask-1, K10C3.4, dip-2, wdfy-3, bltp-2, M03C11.3, lat-1, sin-3, cip-2A, rbc-2, sumv-1, atm-1, W05H9.2, ing-3, Y60A3A.11,
ubr-5, C09D4.4, apr-1, taf-2, cnt-2, rig-4, sup-17, lin-36, pac-1, ZK524.4, unc-26, T04C9.1, aap-1, apc-17, dcap-2, lag-1, set-16, C50B6.3, attf-3, jmjd-2, zfp-1, gei-8, smk-1, ced-5, wnk-1,
maco-1, mig-38, nhl-2, daf-15, brf-1, swsn-7, ama-1, M01B12.4, ints-3, mrck-1, gls-1, fnip-2, T24B8.7, vab-1, scpr-1, egl-27, let-363, ppm-1.D, npp-8, lex-1, depd-5, dpy-28, csk-1, sax-7, mes-4,
R04E5.8, him-1, pqn-20, ztf-8, trcs-2, supr-1, tres-1, spk-1, pis-1, emb-5, hmr-1, daf-2, C06A5.3, mtm-3, age-1, sax-2, dock-11, scc-3, T28B11.1, sas-1, rin-1, ulp-4, trr-1, pqn-41, mel-11,
dhc-1, C50F2.2, zyg-11, F47D12.9, unc-16, cash-1, tftc-1, par-3, T11G6.5, let-711, nyn-2, nrps-1, sel-5, let-765, npp-10, daf-19, pqe-1, egrh-3, crml-1, zyg-9, ints-1, magi-1, cmtr-1, let-526, arid-1,
sqv-5, xpo-1, unc-40, dgk-4, fcho-1, unc-71, Y79H2A.3, noca-1, sur-2, hmp-2, Y32H12A.8, ehbp-1, cnk-1, pole-1, trpp-9, gldi-3, pdzd-8, lin-59, rom-4, ani-1, cbp-1, cyld-1, gsox-1, F41H10.3, tag-266

Gene list: phosphoprotein phosphatase activity (GO:0004721)
